Organism: Mus musculus
Source: Gene Ontology annotations
Aspect: biological process
Evidence codes: IEA electronic annotation; ISO sequence orthology; ISS sequence or structural similarity

Genes annotated directly (2):
- Pla2g7 (phospholipase A2, group VII (platelet-activating factor acetylhydrolase, plasma)): involved in, ISS; IEA; ISO
- Pla2g10 (phospholipase A2, group X): involved in, ISS; IEA; ISO

GO term: platelet activating factor catabolic process
The chemical reactions and pathways resulting in the breakdown of platelet activating factor, 2-O-acetyl-1-O-octadecyl-sn-glycero-3-phosphocholine.
Identifier: GO:0062234
Synonyms: 2-O-acetyl-1-O-octadecyl-sn-glycero-3-phosphocholine catabolic process
Parent terms: is a glycerol ether catabolic process; is a platelet activating factor metabolic process; is a glycerophospholipid catabolic process
